Set: dgkh
Organism: Homo sapiens
Source: Harmonizome dataset GeneRIF Biological Term Annotations
Set type: biological term
Association: gene-biological term associations from literature-supported statements describing functions of genes
Measurement: association by literature curation
diacylglycerol kinase, eta. This gene encodes a member of the diacylglycerol kinase (DGK) enzyme family. Members of this family are involved in regulating intracellular concentrations of diacylglycerol and phosphatidic acid. Variation in this gene has been associated with bipolar disorder. Alternatively spliced transcript variants have been identified. [provided by RefSeq, Jul 2014] (NCBI Entrez Gene Database, 160851)

Genes (2):
- DGKH (diacylglycerol kinase eta)
- NR1D1 (nuclear receptor subfamily 1 group D member 1)
